negative regulation of glutamate secretion
Homo sapiens, Harmonizome dataset GO Biological Process Annotations 2015

Any process that stops, prevents, or reduces the frequency, rate or extent of the controlled release of glutamate. (Gene Ontology, GO_0014050)

Link: http://amigo.geneontology.org/amigo/term/GO:0014050
Set type: biological process

Genes (7):
- ADORA1 (adenosine A1 receptor)
- GRM7 (glutamate metabotropic receptor 7)
- HRH3 (histamine receptor H3)
- HTR6 (5-hydroxytryptamine receptor 6)
- IL1RN (interleukin 1 receptor antagonist)
- NPY5R (neuropeptide Y receptor Y5)
- TRH (thyrotropin releasing hormone)
